Organism: Homo sapiens
Source: Enrichr library DSigDB
Set type: genes related to a drug: targets, kinase assay hits, perturbation signatures and literature links
Resource: http://tanlab.ucdenver.edu/DSigDB/DSigDBv1.0/

Genes (50):
- AR (androgen receptor)
- COXFA4 (cytochrome c oxidase associated subunit FA4)
- COXFA4L2 (cytochrome c oxidase hypoxia associated subunit FA4L2)
- MT-ND1 (mitochondrially encoded NADH dehydrogenase 1)
- MT-ND2 (mitochondrially encoded NADH dehydrogenase 2)
- MT-ND3 (mitochondrially encoded NADH dehydrogenase 3)
- MT-ND4 (mitochondrially encoded NADH dehydrogenase 4)
- MT-ND4L (mitochondrially encoded NADH 4L dehydrogenase)
- MT-ND6 (mitochondrially encoded NADH dehydrogenase 6)
- MTOR (mechanistic target of rapamycin kinase)
- NDUFA1 (NADH:ubiquinone oxidoreductase subunit A1)
- NDUFA10 (NADH:ubiquinone oxidoreductase subunit A10)
- NDUFA11 (NADH:ubiquinone oxidoreductase subunit A11)
- NDUFA12 (NADH:ubiquinone oxidoreductase subunit A12)
- NDUFA2 (NADH:ubiquinone oxidoreductase subunit A2)
- NDUFA3 (NADH:ubiquinone oxidoreductase subunit A3)
- NDUFA5 (NADH:ubiquinone oxidoreductase subunit A5)
- NDUFA6 (NADH:ubiquinone oxidoreductase subunit A6)
- NDUFA7 (NADH:ubiquinone oxidoreductase subunit A7)
- NDUFA8 (NADH:ubiquinone oxidoreductase subunit A8)
- NDUFA9 (NADH:ubiquinone oxidoreductase subunit A9)
- NDUFAB1 (NADH:ubiquinone oxidoreductase subunit AB1)
- NDUFAF1 (NADH:ubiquinone oxidoreductase complex assembly factor 1)
- NDUFAF3 (NADH:ubiquinone oxidoreductase complex assembly factor 3)
- NDUFAF4 (NADH:ubiquinone oxidoreductase complex assembly factor 4)
- NDUFB1 (NADH:ubiquinone oxidoreductase subunit B1)
- NDUFB10 (NADH:ubiquinone oxidoreductase subunit B10)
- NDUFB2 (NADH:ubiquinone oxidoreductase subunit B2)
- NDUFB3 (NADH:ubiquinone oxidoreductase subunit B3)
- NDUFB4 (NADH:ubiquinone oxidoreductase subunit B4)
- NDUFB5 (NADH:ubiquinone oxidoreductase subunit B5)
- NDUFB6 (NADH:ubiquinone oxidoreductase subunit B6)
- NDUFB7 (NADH:ubiquinone oxidoreductase subunit B7)
- NDUFB8 (NADH:ubiquinone oxidoreductase subunit B8)
- NDUFB9 (NADH:ubiquinone oxidoreductase subunit B9)
- NDUFC1 (NADH:ubiquinone oxidoreductase subunit C1)
- NDUFC2 (NADH:ubiquinone oxidoreductase subunit C2)
- NDUFS1 (NADH:ubiquinone oxidoreductase core subunit S1)
- NDUFS2 (NADH:ubiquinone oxidoreductase core subunit S2)
- NDUFS3 (NADH:ubiquinone oxidoreductase core subunit S3)
- NDUFS4 (NADH:ubiquinone oxidoreductase subunit S4)
- NDUFS5 (NADH:ubiquinone oxidoreductase subunit S5)
- NDUFS6 (NADH:ubiquinone oxidoreductase subunit S6)
- NDUFS7 (NADH:ubiquinone oxidoreductase core subunit S7)
- NDUFS8 (NADH:ubiquinone oxidoreductase core subunit S8)
- NDUFV1 (NADH:ubiquinone oxidoreductase core subunit V1)
- NDUFV2 (NADH:ubiquinone oxidoreductase core subunit V2)
- NDUFV3 (NADH:ubiquinone oxidoreductase subunit V3)
- NR3C1 (nuclear receptor subfamily 3 group C member 1)
- PRKAA2 (protein kinase AMP-activated catalytic subunit alpha 2)

Set: Metformin hydrochloride
